Gene set: Pentose phosphate pathway
Species: Homo sapiens
Database: Harmonizome dataset PANTHER Pathways
Description: The process in which glucose is oxidized, coupled to NADPH synthesis. Glucose 6-P is oxidized with the formation of carbon dioxide (CO2), ribulose 5-phosphate and reduced NADP; ribulose 5-P then enters a series of reactions interconverting sugar phosphates. The pentose phosphate pathway is a major source of reducing equivalents for biosynthesis reactions and is also important for the conversion of hexoses to pentoses. (Gene Ontology, GO_0006098)
Link: http://www.pantherdb.org/pathway/pathDetail.do?clsAccession=P02762
Set type: pathway
Association: protein-pathway associations from curated pathways
Measurement: association by literature curation

Genes (8):
HK1 TKT HK2 TALDO1 GPI PGD RPIA HKDC1
